Organism: Homo sapiens
Source: miEAA, miRPathDB GO Molecular function mature

microRNAs (13):
- hsa-miR-1181
- hsa-miR-125a-5p
- hsa-miR-125b-5p
- hsa-miR-126-3p
- hsa-miR-133b
- hsa-miR-138-5p
- hsa-miR-143-3p
- hsa-miR-145-5p
- hsa-miR-200c-3p
- hsa-miR-34a-5p
- hsa-miR-429
- hsa-miR-451a
- hsa-miR-625-3p

microRNA set: endopeptidase activity
